Relations of Homo sapiens ATG9A in curated interaction databases, through Pathway Commons

ATG9A interacts with AAAS (BioGRID) [PMID 34369648]; ABCD4 (BioGRID) [PMID 33961781]; ABCE1 (BioGRID) [PMID 34369648]; ACBD3 (BioGRID) [PMID 34369648]; ACE2 (IntAct) [PMID 33436498]; ACP2 (IntAct) [PMID 37100772]; ADAM9 (BioGRID) [PMID 34369648]; ADAMTSL4 (IntAct/BioGRID) [PMID 32296183]; AFF1 (BioGRID) [PMID 34369648]; AFTPH (BioGRID) [PMID 34369648]; AGFG1 (BioGRID) [PMID 34369648]; AGFG2 (BioGRID) [PMID 34369648]; AHCTF1 (BioGRID) [PMID 34369648]; ALG1 (BioGRID) [PMID 34369648]; AMFR (IntAct/BioGRID) [PMID 28514442]; ANGEL1 (BioGRID) [PMID 34369648]; ANKRD10 (IntAct/BioGRID) [PMID 32296183]; ANKRD27 (BioGRID) [PMID 34369648]; ANKS6 (BioGRID) [PMID 34369648]; AP1AR (BioGRID) [PMID 34369648]; AP1B1 (BioGRID) [PMID 34369648]; AP1G1 (BioGRID) [PMID 34369648]; AP1M1 (BioGRID) [PMID 27934868, 29156099, 34369648, 35977480]; AP1S1 (BioGRID) [PMID 34369648]; AP1S2 (BioGRID) [PMID 34369648].
ATG9A interacts with AP1S3 (BioGRID) [PMID 34369648]; AP2A1 (IntAct/BioGRID) [PMID 24603492, 27587839]; AP2M1 (IntAct/BioGRID) [PMID 24603492, 27934868, 33436498, 34799561, 37100772, 37219487]; AP3B1 (BioGRID) [PMID 34369648]; AP3B2 (BioGRID) [PMID 34369648]; AP3D1 (BioGRID) [PMID 34369648]; AP3M1 (BioGRID) [PMID 34369648]; AP3M2 (BioGRID) [PMID 34369648]; AP3S1 (BioGRID) [PMID 34369648]; AP3S2 (BioGRID) [PMID 34369648]; AP4B1 (BioGRID) [PMID 34369648]; AP4E1 (BioGRID) [PMID 34369648]; AP4M1 (BioGRID) [PMID 34369648, 35977480]; AP4S1 (BioGRID) [PMID 34369648]; APBA2 (BioGRID) [PMID 34369648]; APBB2 (BioGRID) [PMID 34369648]; APEX1 (BioGRID) [PMID 28986522]; APPL1 (BioGRID) [PMID 34369648]; ARF3 (BioGRID) [PMID 34369648]; ARFIP1 (BioGRID) [PMID 34369648]; ARHGAP1 (BioGRID) [PMID 34369648]; ARHGAP8 (BioGRID) [PMID 34369648]; ARL1 (BioGRID) [PMID 34369648]; ARL13B (BioGRID) [PMID 34369648]; ATG101 (BioGRID) [PMID 34369648].
ATG9A interacts with ATG13 (BioGRID) [PMID 34369648]; ATG16L1 (BioGRID) [PMID 21068542, 37689310]; ATG2A (IntAct) [PMID 31412244]; ATG4B (IntAct) [PMID 21169990]; ATP2B2 (IntAct/BioGRID) [PMID 28514442, 33961781]; ATP7A (BioGRID) [PMID 34369648]; ATP7B (BioGRID) [PMID 34369648]; ATRIP (BioGRID) [PMID 34369648]; AVL9 (BioGRID) [PMID 34369648]; AZGP1 (BioGRID) [PMID 34369648]; B2M (IntAct) [PMID 37100772]; B4GALT5 (BioGRID) [PMID 33961781]; BAIAP2L1 (IntAct) [PMID 37219487]; BLOC1S3 (BioGRID) [PMID 34369648]; BLTP3A (BioGRID) [PMID 34369648]; BLTP3B (BioGRID) [PMID 34369648]; BMP2K (BioGRID) [PMID 34369648]; BNIP2 (BioGRID) [PMID 34369648]; BTF3 (BioGRID) [PMID 35271311]; C17orf75 (BioGRID) [PMID 34369648]; C3orf52 (BioGRID) [PMID 33961781]; CALCOCO2 (BioGRID) [PMID 33545068]; CAPRIN1 (BioGRID) [PMID 34369648]; CCNF (BioGRID) [PMID 36114006]; CD44 (IntAct/BioGRID) [PMID 28514442, 33961781].
ATG9A interacts with CDCA3 (BioGRID) [PMID 34369648]; CDIPT (BioGRID) [PMID 34369648]; CDKAL1 (BioGRID) [PMID 34369648]; CELA2A (BioGRID) [PMID 33961781]; CERCAM (IntAct/BioGRID) [PMID 32296183]; CFAP68 (IntAct/BioGRID) [PMID 32296183]; CFTR (IntAct) [PMID 36012204]; CHP1 (BioGRID) [PMID 34369648]; CHRND (IntAct/BioGRID) [PMID 28514442, 33961781]; CIB4 (IntAct/BioGRID) [PMID 32296183]; CISD2 (BioGRID) [PMID 33961781, 34369648]; CLCC1 (BioGRID) [PMID 34369648]; CLINT1 (BioGRID) [PMID 34369648]; CLN6 (BioGRID) [PMID 34369648]; COBL (BioGRID) [PMID 34369648]; CPD (BioGRID) [PMID 34369648]; CREG1 (BioGRID) [PMID 34369648]; CYP19A1 (BioGRID) [PMID 33961781]; CYSRT1 (IntAct/BioGRID) [PMID 32296183]; DAB2 (BioGRID) [PMID 34369648]; DENND1A (BioGRID) [PMID 34369648]; DENND4A (BioGRID) [PMID 34369648]; DENND5A (BioGRID) [PMID 34369648]; DENND6A (BioGRID) [PMID 34369648]; DHCR24 (BioGRID) [PMID 34369648].
ATG9A interacts with DHX37 (BioGRID) [PMID 34369648]; DISC1 (BioGRID) [PMID 34369648]; DMXL1 (BioGRID) [PMID 34369648]; DMXL2 (BioGRID) [PMID 34369648]; DNAJC10 (BioGRID) [PMID 34369648]; DNM2 (IntAct) [PMID 24603492]; DOCK1 (BioGRID) [PMID 34369648]; DSC3 (BioGRID) [PMID 34369648]; DSG2 (BioGRID) [PMID 34369648]; DST (BioGRID) [PMID 34369648]; EDEM1 (BioGRID) [PMID 32423001]; EGFR (IntAct) [PMID 37100772]; EGLN3 (IntAct/BioGRID) [PMID 26972000]; EHD1 (BioGRID) [PMID 34369648]; EHD4 (BioGRID) [PMID 34369648]; EIPR1 (BioGRID) [PMID 34369648]; EPN2 (BioGRID) [PMID 34369648]; EPS15L1 (BioGRID) [PMID 34369648]; ESR2 (BioGRID) [PMID 29509190]; ETHE1 (IntAct/BioGRID) [PMID 32296183]; F8A1 (BioGRID) [PMID 34369648]; F8A2 (BioGRID) [PMID 34369648]; F8A3 (BioGRID) [PMID 34369648]; FAF2 (IntAct/BioGRID) [PMID 26186194, 28514442, 33961781]; FAM135A (BioGRID) [PMID 34369648].
ATG9A interacts with FAM135B (BioGRID) [PMID 34369648]; FAM83B (BioGRID) [PMID 34369648]; FAM91A1 (BioGRID) [PMID 34369648]; FAR1 (BioGRID) [PMID 34369648]; FCHO2 (BioGRID) [PMID 34369648]; FHIP1B (BioGRID) [PMID 34369648]; FIG4 (BioGRID) [PMID 34369648]; GABRD (IntAct/BioGRID) [PMID 28514442, 33961781]; GAK (BioGRID) [PMID 34369648]; GALK1 (BioGRID) [PMID 34369648]; GCC1 (BioGRID) [PMID 34369648]; GGA1 (BioGRID) [PMID 34369648]; GGA2 (BioGRID) [PMID 34369648]; GGA3 (BioGRID) [PMID 34369648]; GHDC (IntAct/BioGRID) [PMID 28514442, 33961781]; GNA13 (BioGRID) [PMID 33961781]; GNS (BioGRID) [PMID 34369648]; GOLGA2 (IntAct) [PMID 21169990]; GOLGA4 (BioGRID) [PMID 34369648]; GOPC (IntAct/BioGRID) [PMID 32296183, 34369648]; GORAB (BioGRID) [PMID 34369648]; GORASP2 (BioGRID) [PMID 35977480]; GULP1 (BioGRID) [PMID 34369648]; GUSB (BioGRID) [PMID 34369648]; HDHD3 (IntAct/BioGRID) [PMID 32296183].
ATG9A interacts with HEATR5B (BioGRID) [PMID 34369648]; HERPUD1 (IntAct/BioGRID) [PMID 28514442, 33961781]; HIP1 (BioGRID) [PMID 34369648]; HNF4A (BIND) [PMID 14988562]; HSCB (IntAct/BioGRID) [PMID 28380382]; HSD17B3 (BioGRID) [PMID 33961781]; HSPA4 (BioGRID) [PMID 35271311]; HSPH1 (BioGRID) [PMID 35271311]; HTR3A (IntAct/BioGRID) [PMID 28514442, 33961781]; HTT (BioGRID) [PMID 34369648]; IGF2R (BioGRID) [PMID 29156099, 34369648]; INPP5B (BioGRID) [PMID 34369648]; ITFG1 (BioGRID) [PMID 25437307]; ITSN1 (BioGRID) [PMID 34369648]; ITSN2 (BioGRID) [PMID 34369648]; JUP (BioGRID) [PMID 34369648]; KIDINS220 (BioGRID) [PMID 34369648]; KIF16B (BioGRID) [PMID 34369648]; KLHL20 (BioGRID) [PMID 32296183]; KPRP (IntAct/BioGRID) [PMID 32296183]; KRAS (IntAct) [PMID 30194290]; KRT13 (BioGRID) [PMID 34369648]; KRT31 (IntAct/BioGRID) [PMID 25416956, 32296183]; KRT33B (IntAct/BioGRID) [PMID 32296183]; KRT34 (IntAct/BioGRID) [PMID 32296183].
ATG9A interacts with KRT35 (IntAct/BioGRID) [PMID 32296183]; KRT4 (BioGRID) [PMID 34369648]; KRTAP1-1 (IntAct/BioGRID) [PMID 32296183]; KRTAP1-3 (IntAct/BioGRID) [PMID 32296183]; KRTAP10-8 (IntAct/BioGRID) [PMID 25416956, 32296183]; KRTAP11-1 (IntAct/BioGRID) [PMID 32296183]; KRTAP13-3 (IntAct/BioGRID) [PMID 32296183]; KRTAP19-1 (IntAct/BioGRID) [PMID 32296183]; KRTAP3-2 (IntAct/BioGRID) [PMID 32296183]; KRTAP3-3 (IntAct/BioGRID) [PMID 32296183]; KRTAP4-2 (IntAct/BioGRID) [PMID 25416956]; KRTAP5-9 (IntAct/BioGRID) [PMID 25416956]; KRTAP6-2 (IntAct/BioGRID) [PMID 32296183]; KRTAP8-1 (IntAct/BioGRID) [PMID 32296183]; KRTAP9-2 (IntAct/BioGRID) [PMID 32296183]; LAMTOR1 (BioGRID) [PMID 34079125]; LGALS1 (BioGRID) [PMID 33961781]; LGALS3 (IntAct/BioGRID) [PMID 26186194, 28514442, 33961781]; LGALS8 (IntAct/BioGRID) [PMID 26186194, 28514442, 33961781]; LGALS9 (IntAct/BioGRID) [PMID 26186194, 28514442, 31995728, 33961781]; LGALS9B (BioGRID) [PMID 33961781]; LGALS9C (IntAct/BioGRID) [PMID 26186194, 28514442, 33961781]; LNPEP (BioGRID) [PMID 34369648]; LONRF1 (IntAct/BioGRID) [PMID 25416956]; LRBA (BioGRID) [PMID 34369648].
ATG9A interacts with LRRC57 (BioGRID) [PMID 34369648]; MAP1LC3B (BioGRID) [PMID 33545068]; MAP3K11 (BioGRID) [PMID 34369648]; MAP3K21 (BioGRID) [PMID 34369648]; MAPK14 (IntAct) [PMID 19893488]; MAPK6 (IntAct/BioGRID) [PMID 21900206]; MARCHF4 (BioGRID) [PMID 33961781]; MARCHF9 (IntAct/BioGRID) [PMID 28514442, 33961781, 35977480]; MARK2 (BioGRID) [PMID 34369648]; MB21D2 (BioGRID) [PMID 34369648]; MEOX1 (IntAct/BioGRID) [PMID 32296183]; MEOX2 (BioGRID) [PMID 32296183]; MGAT5B (BioGRID) [PMID 32296183]; MRC2 (BioGRID) [PMID 34369648]; MSH3 (BioGRID) [PMID 34369648]; MTMR14 (BioGRID) [PMID 34369648]; MTMR6 (BioGRID) [PMID 34369648]; MTMR9 (BioGRID) [PMID 34369648]; MYH9 (IntAct/BioGRID) [PMID 21169990]; NAPA (BioGRID) [PMID 34369648]; NBEA (BioGRID) [PMID 34369648]; NBEAL1 (BioGRID) [PMID 34369648]; NBPF19 (BioGRID) [PMID 32296183]; NBR1 (BioGRID) [PMID 33545068]; NCK2 (BioGRID) [PMID 34369648].
ATG9A interacts with NCOA3 (BioGRID) [PMID 34369648]; NDUFA4 (BioGRID) [PMID 34369648]; NDUFB7 (IntAct/BioGRID) [PMID 32296183]; NOTCH2 (BioGRID) [PMID 34369648]; NOTCH2NLA (IntAct/BioGRID) [PMID 25416956, 32296183]; NOTCH2NLC (IntAct) [PMID 32296183]; NPLOC4 (IntAct/BioGRID) [PMID 28514442, 33961781]; NRAS (IntAct/BioGRID) [PMID 30194290]; NTPCR (BioGRID) [PMID 34369648]; NUMB (BioGRID) [PMID 34369648]; OCLN (BioGRID) [PMID 33961781, 34369648]; OCRL (IntAct/BioGRID) [PMID 25107275, 34369648]; ONECUT1 (BIND) [PMID 14988562]; OPTN (BioGRID) [PMID 32556086]; OR10H1 (BioGRID) [PMID 33961781]; OR10H2 (BioGRID) [PMID 33961781]; OR5H1 (BioGRID) [PMID 33961781]; OXER1 (IntAct/BioGRID) [PMID 32296183]; OXR1 (BioGRID) [PMID 34369648]; P4HA2 (BioGRID) [PMID 33961781]; PAM16 (BioGRID) [PMID 34369648]; PARP1 (BioGRID) [PMID 35013556]; PCBP1 (IntAct) [PMID 37219487]; PDE2A (BioGRID) [PMID 33087821]; PDLIM7 (BioGRID) [PMID 34369648].
ATG9A interacts with PEAK1 (BioGRID) [PMID 34369648]; PF4V1 (BioGRID) [PMID 33961781]; PGRMC2 (BioGRID) [PMID 34369648]; PHETA1 (BioGRID) [PMID 34369648]; PICALM (BioGRID) [PMID 34369648]; PIGH (BioGRID) [PMID 33961781]; PIK3C2A (BioGRID) [PMID 34369648]; PIKFYVE (BioGRID) [PMID 34369648]; PLBD2 (BioGRID) [PMID 34369648]; PLEKHA1 (BioGRID) [PMID 34369648]; PLEKHA4 (BioGRID) [PMID 31091453]; PLEKHJ1 (BioGRID) [PMID 34369648]; POLR3B (BioGRID) [PMID 34369648]; PPP1R21 (BioGRID) [PMID 34369648]; PPP1R37 (BioGRID) [PMID 34369648]; PPP2R5D (BioGRID) [PMID 34369648]; PRUNE2 (BioGRID) [PMID 34369648]; PSMD11 (IntAct/BioGRID) [PMID 28514442]; PSMD6 (IntAct/BioGRID) [PMID 28514442]; PTGIR (IntAct/BioGRID) [PMID 28514442, 33961781]; PTPN1 (BioGRID) [PMID 34369648]; PTPN9 (BioGRID) [PMID 34369648]; RAB11FIP1 (BioGRID) [PMID 34369648]; RAB21 (BioGRID) [PMID 34369648]; RAB29 (BioGRID) [PMID 34369648].
ATG9A interacts with RAB5A (BioGRID) [PMID 21068542]; RAB7A (IntAct) [PMID 21169990]; RABGEF1 (BioGRID) [PMID 34369648]; RABL6 (BioGRID) [PMID 34369648]; RB1CC1 (BioGRID) [PMID 34369648]; RBSN (BioGRID) [PMID 34369648]; REL (IntAct/BioGRID) [PMID 25416956, 32296183]; RELCH (BioGRID) [PMID 34369648]; RGS3 (IntAct/BioGRID) [PMID 28514442, 33961781]; RGS9BP (BioGRID) [PMID 33961781]; RHOA (BioGRID) [PMID 31871319]; RMC1 (IntAct/BioGRID) [PMID 33144569]; RNF185 (BioGRID) [PMID 32614325]; ROGDI (BioGRID) [PMID 34369648]; ROR2 (BioGRID) [PMID 34369648]; RPS27 (BioGRID) [PMID 34369648]; RPS6KC1 (BioGRID) [PMID 34369648]; RUBCN (BioGRID) [PMID 34369648]; RUSC1 (BioGRID) [PMID 34369648]; RUSC2 (BioGRID) [PMID 34432492]; SARAF (BioGRID) [PMID 33961781]; SCAMP1 (BioGRID) [PMID 34369648]; SCAMP2 (BioGRID) [PMID 34369648]; SCAMP3 (BioGRID) [PMID 34369648]; SCD5 (BioGRID) [PMID 34369648].
ATG9A interacts with SCIN (BioGRID) [PMID 34369648]; SCYL2 (BioGRID) [PMID 34369648]; SCYL3 (BioGRID) [PMID 34369648]; SEC61A1 (BioGRID) [PMID 34369648]; SESN2 (BioGRID) [PMID 34369648]; SHB (BioGRID) [PMID 34369648]; SLC13A2 (IntAct/BioGRID) [PMID 28514442]; SLC16A11 (IntAct) [PMID 28666119]; SLC17A2 (IntAct/BioGRID) [PMID 28514442, 33961781]; SLC19A1 (BioGRID) [PMID 33961781]; SLC1A3 (BioGRID) [PMID 34369648]; SLC2A13 (BioGRID) [PMID 33961781]; SLC30A2 (BioGRID) [PMID 33961781]; SLC38A1 (BioGRID) [PMID 34369648]; SLC3A2 (BioGRID) [PMID 34369648]; SLC44A5 (IntAct/BioGRID) [PMID 28514442, 33961781]; SLC45A2 (IntAct/BioGRID) [PMID 28514442]; SLC4A8 (IntAct/BioGRID) [PMID 28514442, 33961781]; SLC6A15 (BioGRID) [PMID 34369648]; SLC7A5 (BioGRID) [PMID 34369648]; SLITRK5 (BioGRID) [PMID 34369648]; SMAP1 (BioGRID) [PMID 34369648]; SMAP2 (BioGRID) [PMID 34369648]; SMPD4 (BioGRID) [PMID 34369648]; SNAP29 (BioGRID) [PMID 34369648].
ATG9A interacts with SNAP47 (BioGRID) [PMID 34369648]; SNAP91 (BioGRID) [PMID 34369648]; SNX1 (BioGRID) [PMID 34369648]; SNX17 (BioGRID) [PMID 34369648]; SNX2 (BioGRID) [PMID 34369648]; SNX27 (BioGRID) [PMID 34369648]; SNX29 (BioGRID) [PMID 34369648]; SNX3 (BioGRID) [PMID 34369648]; SNX6 (BioGRID) [PMID 34369648]; SQSTM1 (BioGRID) [PMID 33545068, 34369648]; SRC (BioGRID) [PMID 27934868]; SRCAP (HPRD) [PMID 16169070]; STEAP3 (BioGRID) [PMID 34369648]; STON2 (BioGRID) [PMID 34369648]; STX10 (BioGRID) [PMID 34369648]; STX12 (BioGRID) [PMID 34369648]; STX16 (BioGRID) [PMID 34369648]; STX5 (BioGRID) [PMID 34369648]; STX6 (BioGRID) [PMID 34369648]; STX8 (BioGRID) [PMID 34369648]; SUPT20H (IntAct/BioGRID) [PMID 19893488]; SV2A (BioGRID) [PMID 34369648]; SYNJ1 (BioGRID) [PMID 34369648]; SYNRG (BioGRID) [PMID 34369648]; SYPL1 (BioGRID) [PMID 34369648].
ATG9A interacts with SYVN1 (BioGRID) [PMID 33961781]; TACC2 (BioGRID) [PMID 34369648]; TBC1D12 (BioGRID) [PMID 34369648]; TBC1D23 (BioGRID) [PMID 34369648]; TBC1D30 (BioGRID) [PMID 34369648]; TBC1D5 (IntAct/BioGRID) [PMID 24603492, 27934868, 34369648]; TBC1D7 (BioGRID) [PMID 34369648]; TBK1 (IntAct/BioGRID) [PMID 21903422]; TCF4 (IntAct/BioGRID) [PMID 32296183]; TCIRG1 (BioGRID) [PMID 33961781]; TECR (BioGRID) [PMID 34369648]; TESK1 (BioGRID) [PMID 34369648]; TFRC (IntAct/BioGRID) [PMID 22456507, 22613832, 34369648]; TGFBRAP1 (BioGRID) [PMID 34369648]; TGOLN2 (IntAct) [PMID 21169990]; TIMM50 (BioGRID) [PMID 34369648]; TJAP1 (BioGRID) [PMID 34369648]; TM2D1 (BioGRID) [PMID 33961781]; TMBIM6 (IntAct/BioGRID) [PMID 28514442]; TMCO3 (IntAct/BioGRID) [PMID 28514442, 33961781]; TMEM161A (BioGRID) [PMID 34369648]; TMEM209 (BioGRID) [PMID 34369648]; TMEM74 (BioGRID) [PMID 29048433]; TMPO (BioGRID) [PMID 34369648]; TNFRSF10A (IntAct/BioGRID) [PMID 28514442].
ATG9A interacts with TNIP2 (BioGRID) [PMID 27609421]; TNK2 (BioGRID) [PMID 34369648]; TOP3B (BioGRID) [PMID 35748872]; TOPORS (BioGRID) [PMID 34369648]; TOR1AIP1 (BioGRID) [PMID 34369648]; TPD52 (BioGRID) [PMID 34369648]; TPD52L2 (BioGRID) [PMID 34369648]; TPRA1 (IntAct/BioGRID) [PMID 28514442, 33961781]; TRAPPC1 (BioGRID) [PMID 34369648]; TRAPPC10 (BioGRID) [PMID 34369648]; TRAPPC11 (BioGRID) [PMID 34369648]; TRAPPC12 (BioGRID) [PMID 34369648]; TRAPPC13 (BioGRID) [PMID 34369648]; TRAPPC14 (BioGRID) [PMID 34369648]; TRAPPC3 (BioGRID) [PMID 34369648]; TRAPPC4 (BioGRID) [PMID 34369648]; TRAPPC5 (BioGRID) [PMID 34369648]; TRAPPC9 (BioGRID) [PMID 34369648]; TRIM36 (BioGRID) [PMID 34369648]; TRIM42 (IntAct/BioGRID) [PMID 32296183]; TRIM67 (BioGRID) [PMID 36215168]; TTYH3 (BioGRID) [PMID 34369648]; UBAC2 (BioGRID) [PMID 33961781]; UBE2J1 (BioGRID) [PMID 34369648]; UBE3A (IntAct/BioGRID) [PMID 25416956].
ATG9A interacts with UBXN4 (BioGRID) [PMID 34369648]; UBXN7 (IntAct/BioGRID) [PMID 28514442]; UFD1 (IntAct/BioGRID) [PMID 28514442, 33961781]; ULK1 (IntAct/BioGRID) [PMID 22613832, 27934868, 34369648]; UNC5B (BioGRID) [PMID 34369648]; UNC5C (BioGRID) [PMID 34369648]; USP32 (BioGRID) [PMID 34369648]; USP33 (BioGRID) [PMID 34369648]; USP46 (BioGRID) [PMID 34369648]; USP6NL (BioGRID) [PMID 34369648]; UVRAG (BioGRID) [PMID 34369648]; VAC14 (BioGRID) [PMID 34369648]; VAMP4 (BioGRID) [PMID 34369648]; VCP (IntAct/BioGRID) [PMID 28514442]; VIPAS39 (BioGRID) [PMID 34369648]; VPS18 (BioGRID) [PMID 34369648]; VPS29 (IntAct) [PMID 24603492]; VPS33B (BioGRID) [PMID 34369648]; VPS35 (IntAct) [PMID 24603492]; VPS45 (BioGRID) [PMID 34369648]; VPS50 (BioGRID) [PMID 34369648]; VPS51 (BioGRID) [PMID 34369648]; VPS52 (BioGRID) [PMID 34369648]; VPS53 (BioGRID) [PMID 34369648]; VPS54 (BioGRID) [PMID 34369648].
ATG9A interacts with VPS8 (BioGRID) [PMID 34369648]; VRK2 (BioGRID) [PMID 34369648]; VTI1B (BioGRID) [PMID 34369648]; WDFY1 (BioGRID) [PMID 34369648]; WDFY3 (BioGRID) [PMID 34369648]; WDR11 (BioGRID) [PMID 34369648]; WDR13 (BioGRID) [PMID 34369648]; WDR20 (BioGRID) [PMID 34369648]; WDR7 (BioGRID) [PMID 34369648]; WIPI1 (BioGRID) [PMID 29048433]; WIZ (BioGRID) [PMID 34369648]; WWOX (BioGRID) [PMID 34369648]; YKT6 (BioGRID) [PMID 34369648]; YPEL3 (BioGRID) [PMID 32296183]; YWHAB (IntAct/BioGRID) [PMID 28514442, 33961781]; YWHAG (IntAct/BioGRID) [PMID 28514442, 33961781]; YWHAH (IntAct/BioGRID) [PMID 28514442, 33961781]; YWHAQ (IntAct/BioGRID) [PMID 28514442, 33961781]; YWHAZ (IntAct/BioGRID) [PMID 25266655, 25770209, 28514442, 33961781]; ZBTB42 (IntAct/BioGRID) [PMID 32296183]; ZC3HAV1 (BioGRID) [PMID 34369648]; ZDHHC12 (BioGRID) [PMID 33961781]; ZFAND2B (IntAct/BioGRID) [PMID 28514442, 33961781]; ZFYVE16 (BioGRID) [PMID 34369648]; ZFYVE9 (BioGRID) [PMID 34369648].
ATG9A interacts with ZNF581 (IntAct/BioGRID) [PMID 32296183]; ZNF620 (IntAct/BioGRID) [PMID 32296183]; ZRANB1 (BioGRID) [PMID 35944360].